Gene list: PFN2
Species: Homo sapiens
Database: Enrichr library BioPlex 2017
Set type: proteins that physically interact with the named protein or belong to its complex
Resource: http://bioplex.hms.harvard.edu/

Genes (10):
ACTA2, ACTB, ACTBL2, BLVRB, DIAPH1, ENAH, INF2, NAA80, PALLD, VASP
